autosomal recessive disease
Mus musculus, Alliance of Genome Resources disease annotations

An autosomal genetic disease that is characterized by the presence of two mutated copies of the gene, both of which must be present in order for the disease or trait to develop.

Identifier: DOID:0050737
Parent terms: is a autosomal genetic disease
Child terms with annotated genes: bradyopsia (2); xeroderma pigmentosum (12); mulibrey nanism (1); Usher syndrome (15); mucosulfatidosis (1); Gitelman syndrome (5); Antley-Bixler syndrome with disordered steroidogenesis (1); Donohue syndrome (1); Alstrom syndrome (1); nonphotosensitive trichothiodystrophy 4 (2); adult spinal muscular atrophy (1); intermediate spinal muscular atrophy (1); Charcot-Marie-Tooth disease type 3 (4); congenital adrenal insufficiency (1); proteasome-associated autoinflammatory syndrome 1 (3); Ullrich congenital muscular dystrophy (4); Walker-Warburg syndrome (15); autosomal recessive nonsyndromic deafness (95); Seckel syndrome (15); Senior-Loken syndrome (8); cranioectodermal dysplasia (6); glycogen storage disease XV (1); congenital generalized lipodystrophy (7); muscular dystrophy-dystroglycanopathy type B1 (8); ABCD syndrome (1); triple-A syndrome (1); acheiropody (1); acrocapitofemoral dysplasia (1); oculocutaneous albinism (37); alopecia universalis (2); anauxetic dysplasia 1 (1); atransferrinemia (1); pseudo-TORCH syndrome 1 (1); Bjornstad syndrome (1); Athabaskan brainstem dysgenesis syndrome (1); Bowen-Conradi syndrome (1); 3-methylcrotonyl-CoA carboxylase deficiency (2); aceruloplasminemia (1); AGAT deficiency (1); cerebral folate receptor alpha deficiency (1); ARC syndrome (2); choreaacanthocytosis (2); rapadilino syndrome (1); hydrolethalus syndrome (2); fibular hypoplasia and complex brachydactyly (1); peroxisomal acyl-CoA oxidase deficiency (1); Ehlers-Danlos syndrome spondylodysplastic type 2 (1); Kahrizi syndrome (1); spondyloepimetaphyseal dysplasia, Pakistani type (1); temtamy preaxial brachydactyly syndrome (1); urofacial syndrome (2); Perrault syndrome (8); infantile cerebellar-retinal degeneration (1); Troyer syndrome (1); spastic ataxia 2 (1); spastic ataxia 3 (1); spastic ataxia 4 (1); spastic ataxia 5 (1); autosomal recessive hypophosphatemic rickets (2); autosomal recessive cerebellar ataxia (81)
Further genes annotated only to more specific terms: 2588
Evidence codes: IEA electronic annotation; TAS traceable author statement

Associated genes (6):
- Cyp11b1 (cytochrome P450, family 11, subfamily b, polypeptide 1): implicated via orthology, IEA based on CYP11B2 (Hsa)
- Cyp11b2 (cytochrome P450, family 11, subfamily b, polypeptide 2): implicated via orthology, IEA based on CYP11B2 (Hsa)
- Ncapg2 (non-SMC condensin II complex, subunit G2): implicated via orthology, IEA based on ncapg2 (Dre)
- Paics (phosphoribosylaminoimidazole carboxylase, phosphoribosylaminoribosylaminoimidazole, succinocarboxamide synthetase): implicated via orthology, IEA based on PAICS (Hsa)
- Ppp1r13l (protein phosphatase 1, regulatory subunit 13 like): implicated, TAS (Ppp1r13l<wa3-J>) PMID:28069640
- Slc26a1 (solute carrier family 26 (sulfate transporter), member 1): implicated via orthology, IEA based on SLC26A1 (Hsa)
